Organism: Homo sapiens
Source: SignatureDB (Staudt laboratory)

Genes (71):
- AIF1
- ALDH5A1
- AQP3
- ARHGEF18
- ARL4C
- BCL6
- BICD2
- BIK
- BLNK
- BMP7
- BTG2
- HMCES
- CAMP
- CD27
- CD38
- CDH17
- CNR1
- CRYZ
- CSF2RB
- CTDSP2
- GSDME
- ELN
- FAM106A
- GCNT1
- GPER1
- GRAP
- HDAC9
- HSD17B8
- ID1
- ID3
- IGFBP6
- JCHAIN
- IRS1
- ISG20
- ITGB7
- KCNN3
- LETMD1
- LMO3
- BORCS8-MEF2B
- LTB
- NCF4
- NCOR1
- NINJ1
- NPAS1
- PALM2AKAP2
- PNOC
- POLR2J2
- POU2AF1
- PRKAR2B
- PTP4A2
- PTPN18
- PTPN22
- RAPGEF2
- RAPGEF5
- RASGRP2
- RERE
- RIMS3
- RUNX1T1
- SH2B2
- SLC2A5
- ST3GAL6
- SYK
- TCF3
- TMC3
- TRA
- TRIB2
- TSPO
- TTC9
- TUBB3
- UBE2J1
- VNN2

Gene list: CD40 DOWNREGULATED BURKITT LYMPHOMA
